Organism: Canis lupus familiaris
Source: Gene Ontology annotations
Aspect: biological process
Evidence codes: IEA electronic annotation

Genes annotated directly: involved in, IEA (5):
- GRXCR1 (glutaredoxin and cysteine rich domain containing 1)
- ATP8B1 (ATPase phospholipid transporting 8B1)
- GABRB3 (gamma-aminobutyric acid type A receptor subunit beta3)
- GABRA5 (gamma-aminobutyric acid type A receptor subunit alpha5)
- GABRB2 (gamma-aminobutyric acid type A receptor subunit beta2)

Further genes annotated to more specific terms (10):
IFT88, TPRN, WHRN, USH1C, PLS1, SLC4A7, MYO3B, KCNQ1, PDZD7, CLRN2

GO term: inner ear receptor cell development
The process whose specific outcome is the progression of an inner ear receptor cell over time, from its formation to the mature structure. Cell development does not include the steps involved in committing a cell to a specific fate.
Identifier: GO:0060119
Synonyms: inner ear hair cell development
Parent terms: is a neuron development; part of inner ear receptor cell differentiation
Child terms with annotated genes: auditory receptor cell development (9); vestibular receptor cell development (2); inner ear receptor cell stereocilium organization (9)
